Organism: Rattus norvegicus
Source: Alliance of Genome Resources disease annotations
Evidence codes: IEA electronic annotation

Associated genes (1):
- Lmod3 (leiomodin 3): implicated via orthology, IEA based on LMOD3 (Hsa), Lmod3 (Mmu)

Disease: nemaline myopathy 10
A nemaline myopathy characterized by early-onset generalized muscle weakness and hypotonia with respiratory insufficiency and feeding difficulties that has material basis in homozygous or compound heterozygous mutation in the LMOD3 gene on chromosome 3p14.
Identifier: DOID:0110931
Synonyms: congenital myopathy 10; LMOD3-RELATED CONDITION; NEM10
Parent terms: is a autosomal recessive disease; is a nemaline myopathy
